GO term: chromosomal region
Species: Sus scrofa
Database: Gene Ontology annotations
Description: Any subdivision of a chromosome along its length.
Identifier: GO:0098687
Synonyms: chromosome region
Parent terms: is a cellular anatomical structure; part of chromosome
Child terms with annotated genes: chromosome, centromeric region (175); chromosome, telomeric region (94); chromosome, centromeric core domain (2)
Aspect: cellular component
Evidence codes: IEA electronic annotation

Genes annotated directly (1):
- SMC6 (structural maintenance of chromosomes 6): located in, IEA

Further genes annotated to more specific terms (258):
KAT5 DMC1 KDM1A XRCC1 PSEN2 WDR82 CENPM NCAPD3 NUF2 TRAPPC12 CENPB PAFAH1B1 FIRRM TOP2A TNKS2 FLYWCH1 CENPE MIS18A SS18L1 CDK2 DNMT1 RCC2 ACD SPAG5 RASSF2
OIP5 SKA3 SIRT6 PPP2CB SMARCA5 NUP107 SMC1A A0A287AFW9 POLR2B HELLS SNAI1 TOX4 HDAC2 ATRX THOC5 F2Z5K9 RTEL1 CHMP2A AURKC ZWINT CENPO SUV39H2 TERT DCLRE1B ZNF512
H3-3A WRAP53 CLASP1 SGO2 NBN EME2 AURKA PPP1R10 SUN1 TEX14 IKZF1 CENPN CHMP4A CKAP5 CHMP5 ORC2 ORC4 ORC1 A0A287B5T7 SUGT1 TEN1 THOC1 CDT1 NSL1 FEN1
PHF2 XRCC5 MIS18BP1 KASH5 ZW10 CDCA8 PML TINF2 RIF1 GAR1 RANGAP1 BUB1B SIN3A MTA2 CENPQ SUV39H1 PIF1 UPF1 SKA2 PPP1R12A MRE11 CENPH NUP133 HSF1 CHEK2
NSMCE2 RAD21 CBX1 CENPW DOT1L GTF2B POLD1 KIF18A ZWILCH PLK5 CDK11 SKA1 H2BC11 RPA2 SETX KMT5C SPDL1 SMG6 CENPA SMC1B MAD2L1 C9orf78 STAG3 KAT7 STAG2
FBXO47 ZNF618 TERB1 CENPT ERCC1 BIRC5 REC8 PRODH2 CHMP2B MEAF6 XPO1 CENPF THOC3 MAD1L1 TP53BP1 RECQL4 LOC102165761 CENPL BAZ1B BUB1 SMCHD1 INCENP NSMCE4A CEP192 NCAPD2
CENPP KAT2B BUB3 NABP1 TERB2 ZNF276 STAG1 PPP1CC SLX4 A0A8W4FM65 TERF2IP SMC5 DNMT3A NEK2 ZNF827 KIF2C RAD50 TEP1 NDC80 SMC4 LRWD1 BAZ1A WAPL APC NOAZFP
A0A4X1U928 UHRF2 H2AX ZBTB10 AURKB POT1 MEIKIN HMBOX1 DSCC1 DAXX KNSTRN CENPU BRCA2 DYNC1LI1 CHMP1A PLK1 CENPI SMC3 A0A8W4FKF4 WRN CHRAC1 KDM4B G2E3 CHEK1 NSMCE1
NUP98 ANAPC16 CTC1 PKHD1 THOC2 DAPK3 DYNC1LI2 SGO1 LRIF1 SPC25 KDM4A ERCC6L2 RBBP7 LUZP1 MIS12 ERCC4 TNKS CHMP6 PSEN1 BLM DNA2 PMF1 ATM ZNF207 SYCP2
FBXO28 TFIP11 SPC24 NABP2 TERF1 PLK3 AHCTF1 RNF8 HAT1 STN1 MUS81 PRP4K DCTN1 ZBTB48 NUP37 TERF2 FMR1 WRNIP1 CENPC PPP2CA HJURP PPP2R1A SYCP2L RFFL MTBP
DYNC1I1 A0A287BKF7 DSN1 CENPV CENPK CDC20 CENPS MEN1
